Gene list: Cardiomyopathy
Species: Homo sapiens
Database: Enrichr library GeDiPNet 2023
Set type: genes associated with a disease
Resource: http://gedipnet.bicnirrh.res.in/

Genes (373):
ABCC9, ABHD5, ABRA, ACAD8, ACAD9, ACADS, ACADVL, ACTA1, ACTC1, ACTN2, ADCY5, ADCYAP1, ADD2, ADORA2A, ADRB1, ADRB2, ADSS1, AGL, AGT, AHCY, AIP, AKT1, ALG1, ALMS1, ALPK3,
ANKRD1, ANKRD11, ANO5, APP, AQP2, AQP4, AQP4-AS1, ARSB, ATAD3A, ATF3, ATM, ATP5F1D, AVP, AVPR2, AXIN2, BAG3, BDKRB2, BMP2, BOLA3, BRAF, C1QBP, CACNA1C, CACNB4, CALR3, CAP2,
CASQ2, CAT, CAV3, CAVIN4, CBR1, CD36, CDH23, CDKN1C, CENPE, CEP85L, CHKB, CISD2, CLPB, COL7A1, COX15, COX7B, CPT2, CRYAB, CS, CSF3, CSRNP1, CSRP3, CTNNB1, CYP2C9, D2HGDH,
DCAF8, DES, DHX16, DLD, DMD, DNAJC19, DOLK, DPM3, DSC2, DSG2, DSG2-AS1, DSP, DTNA, EDN1, EGFR, EMD, EPG5, EPO, ERCC2, ERCC3, EYA4, FAS, FASLG, FASN, FHL1,
FHL2, FIG4, FKRP, FKTN, FLNC, FXN, GAA, GABRD, GATAD1, GBE1, GCOM1, GLA, GLB1, GMPPB, GNE, GPC3, GPC4, GPX1, GRK2, GSN, GTF2E2, GTF2H5, GTPBP3, GUSB, GYG1,
GYS1, H19, H19-ICR, HACD1, HADH, HADHA, HADHB, HAMP, HAND2, HAND2-AS1, HBB, HCCS, HCG22, HFE, HGF, HJV, HMGCL, HNRNPA1, HNRNPA2B1, HPS1, HRAS, HSPB7, HSPD1, HSPE1, IDH2,
IDUA, IGF2, IL1A, IL1B, IL4, IL6, ITGA7, ITGB1, JPH2, JUP, KAT6B, KBTBD13, KCNAB2, KCNE1, KCNH1, KCNH2, KCNQ1, KCNQ1OT1, KIF20A, KLHL41, KRAS, LAMA2, LAMA3, LAMA4, LAMB3,
LAMC2, LAMP2, LDB3, LDHA, LIMS2, LMNA, LPL, LTBP4, MAP2K1, MAP2K2, MAP3K20, MAP3K5, MAPK1, MAPK11, MAPK14, MAPK3, MAPT, MGAM, MGME1, MIB1, MIPEP, MMACHC, MMP1, MMUT, MPLKIP,
MT-ATP6, MT-ATP8, MT-CO1, MT-ND1, MT-ND2, MT-ND3, MT-ND4, MT-ND5, MT-ND6, MT-TG, MT-TI, MT-TK, MT-TL1, MT-TT, MT-TV, MT-TW, MYBPC3, MYH6, MYH7, MYL2, MYL3, MYLK2, MYO18B, MYOCD, MYOT,
MYOZ2, MYPN, MYZAP, NCAPH2, NDUFAF3, NDUFB11, NDUFB8, NDUFS2, NDUFV2, NEB, NEBL, NEU1, NEXN, NKX2-5, NPPA, NPPB, NR3C2, NRAS, OLR1, PARP1, PCCA, PCCB, PDK2, PDLIM3, PEX1,
PEX10, PEX11B, PEX12, PEX13, PEX14, PEX16, PEX19, PEX2, PEX26, PEX3, PEX5, PEX6, PEX7, PGM1, PHYH, PKP2, PLN, PMM2, PNPLA2, POLG, POLG2, POMC, POMGNT1, POMK, POMT1,
POMT2, PPARD, PPCS, PPP1R13L, PPP1R1A, PRDM16, PRKAA2, PRKAG2, PRKCE, PSEN1, PSEN2, PTGS2, PTPN11, RAB3GAP2, RAC1, RAF1, RBCK1, RBM20, REEP1, RENBP, RERE, RHOJ, RIT1, RMRP, RNASEH1,
RNF113A, RPL36A-HNRNPH2, RRM2B, RUNX1, RYR1, RYR2, SCN1B, SCN5A, SCO2, SDHA, SDHAF1, SDHD, SELENON, SGCB, SGCD, SHBG, SIK1, SKI, SLC12A2, SLC22A5, SLC25A20, SLC25A4, SLC25A42, SLC2A10, SLC40A1,
SOD2, SOS1, SPEG, STAT3, SURF1, SYNE1, SYNE2, TAF1A, TARID, TCAP, TCF7L2, TERT, TFR2, THPO, TK2, TLR2, TMEM43, TMEM70, TMPO, TNF, TNNC1, TNNI3, TNNI3K, TNNT2, TPM1,
TPM2, TPM3, TRIM63, TRIP4, TSFM, TTN, TTN-AS1, TTR, TWNK, TXNRD2, UCP1, UQCRFS1, USP8, USP9X, VAC14, VCL, VCP, WDR12, WFS1, WWTR1, XK, YWHAH, ZBTB17
